# Polyglucosan Body Myopathy 1 with or without Immunodeficiency

Organism: Homo sapiens
Source: Rat Genome Database disease ontology annotations
Evidence codes: IAGP association of genotype and phenotype

An autosomal recessive disorder characterized by onset in childhood of progressive proximal muscle weakness, resulting in difficulties in ambulation. (OMIM)

Genes annotated directly (1):
- RBCK1 (RANBP2-type and C3HC4-type zinc finger containing 1): IAGP from ClinVar; IAGP from OMIM; IAGP from ClinVar PMID:16199547; 5 more

Identifier: DOID:9007616
Synonyms: PBMEI; PGBM1; polyglucosan body myopathy-1; POLYGLUCOSAN BODY MYOPATHY, EARLY-ONSET, WITH OR WITHOUT IMMUNODEFICIENCY; POLYGLUCOSAN BODY MYOPATHY TYPE 1; RBCK1-RELATED CONDITION
Parent terms: is a glycogen storage disease; is a Muscle Weakness
